# chondroitin 4-sulfotransferase activity

Organism: Caenorhabditis elegans
Source: Gene Ontology annotations
Aspect: molecular function
Evidence codes: IDA direct assay; IEA electronic annotation

Catalysis of the reaction: 3'-phosphoadenosine 5'-phosphosulfate + chondroitin = adenosine 3',5'-bisphosphate + chondroitin 4'-sulfate.

Genes annotated directly (1):
- chst-1 (Carbohydrate sulfotransferase chst-1): enables, IDA PMID:27645998; IDA PMID:27703236; IEA

Genes annotated directly: enables, IEA (27):
K06H6.5, F20C5.7, ZK1025.2, C18B2.2, F59D12.3, F49D11.6, F56H6.4, C54F6.3, T24A6.16, B0273.115, T27C5.12, F40C5.1, F55B12.2, F49D11.3, F25E5.2, F56H6.13, F36D1.8, Y48G1BL.7, C31B8.9, T15D6.1, ZK1025.8, T09E11.3, F01D5.10, F17B5.4, Y87G2A.16,
vep-2, K07H8.8

Identifier: GO:0047756
Synonyms: chondroitin 4-sulphotransferase activity
Parent terms: is a chondroitin sulfotransferase activity
